# D-mannose binding

Organism: Homo sapiens
Source: Harmonizome dataset GO Molecular Function Annotations 2025
Set type: molecular function
Association: gene-molecular function associations from curated gene annotations
Measurement: association by literature curation

Genes (19):
ASGR1, ASGR2, CLEC4D, CLEC17A, COLEC11, CD209, LMAN1L, LMAN2, CLEC4M, LMAN1, CLEC4G, CLEC10A, CD207, CLN5, ACR, MBL2, CLEC4A, LMAN2L, CLEC6A

Link: http://amigo.geneontology.org/amigo/term/GO:0005537
